Organism: Homo sapiens
Source: Harmonizome dataset GeneRIF Biological Term Annotations
Set type: biological term
Association: gene-biological term associations from literature-supported statements describing functions of genes
Measurement: association by literature curation

Genes (77):
- AIMP1 (aminoacyl tRNA synthetase complex interacting multifunctional protein 1)
- BCL2A1 (BCL2 related protein A1)
- CALCA (calcitonin related polypeptide alpha)
- CASP1 (caspase 1)
- CCL2 (C-C motif chemokine ligand 2)
- CCL8 (C-C motif chemokine ligand 8)
- CCR5 (C-C motif chemokine receptor 5)
- CCR7 (C-C motif chemokine receptor 7)
- CD4 (CD4 molecule)
- CD52 (CD52 molecule)
- CD86 (CD86 molecule)
- CFH (complement factor H)
- CLEC7A (C-type lectin domain containing 7A)
- CRP (C-reactive protein)
- CTLA4 (cytotoxic T-lymphocyte associated protein 4)
- CXCL9 (C-X-C motif chemokine ligand 9)
- CXCR3 (C-X-C motif chemokine receptor 3)
- DDX3Y (DEAD-box helicase 3 Y-linked)
- F3 (coagulation factor III, tissue factor)
- FAS (Fas cell surface death receptor)
- FASLG (Fas ligand)
- FOXP3 (forkhead box P3)
- HLA-E (major histocompatibility complex, class I, E)
- HLA-G (major histocompatibility complex, class I, G)
- HMGB1 (high mobility group box 1)
- HPSE (heparanase)
- HSPA1L (heat shock protein family A (Hsp70) member 1 like)
- HSPA4 (heat shock protein family A (Hsp70) member 4)
- ICOS (inducible T cell costimulator)
- IDO1 (indoleamine 2,3-dioxygenase 1)
- IFNG (interferon gamma)
- IL10 (interleukin 10)
- IL13 (interleukin 13)
- IL15 (interleukin 15)
- IL17A (interleukin 17A)
- IL1B (interleukin 1 beta)
- IL2 (interleukin 2)
- IL2RA (interleukin 2 receptor subunit alpha)
- IL3RA (interleukin 3 receptor subunit alpha)
- IL4 (interleukin 4)
- IL5 (interleukin 5)
- IL6 (interleukin 6)
- KDM5D (lysine demethylase 5D)
- KIR2DS1 (killer cell immunoglobulin like receptor, two Ig domains and short cytoplasmic tail 1)
- KIR2DS3 (killer cell immunoglobulin like receptor, two Ig domains and short cytoplasmic tail 3)
- KIR3DS1 (killer cell immunoglobulin like receptor, three Ig domains and short cytoplasmic tail 1)
- KLRK1 (killer cell lectin like receptor K1)
- MAP3K14 (mitogen-activated protein kinase kinase kinase 14)
- MIF (macrophage migration inhibitory factor)
- MIR100 (microRNA 100)
- MIR155 (microRNA 155)
- MTHFR (methylenetetrahydrofolate reductase)
- NAMPT (nicotinamide phosphoribosyltransferase)
- NLRP3 (NLR family pyrin domain containing 3)
- NOD2 (nucleotide binding oligomerization domain containing 2)
- PI3 (peptidase inhibitor 3)
- PUM3 (pumilio RNA binding family member 3)
- RORC (RAR related orphan receptor C)
- S100A8 (S100 calcium binding protein A8)
- S100A9 (S100 calcium binding protein A9)
- SELL (selectin L)
- SERPINA1 (serpin family A member 1)
- SMAD3 (SMAD family member 3)
- ST2 (suppression of tumorigenicity 2)
- STAT1 (signal transducer and activator of transcription 1)
- TERT (telomerase reverse transcriptase)
- TFF3 (trefoil factor 3)
- THBD (thrombomodulin)
- TLR1 (toll like receptor 1)
- TLR10 (toll like receptor 10)
- TLR4 (toll like receptor 4)
- TLR5 (toll like receptor 5)
- TLR6 (toll like receptor 6)
- TNF (tumor necrosis factor)
- TNFRSF1B (TNF receptor superfamily member 1B)
- TNFSF13B (TNF superfamily member 13b)
- VDR (vitamin D receptor)

Set: graftversushost
